Organism: Aspergillus nidulans FGSC A4
Source: Gene Ontology annotations
Aspect: molecular function
Evidence codes: IBA biological aspect of ancestor

Genes annotated directly (1):
- atg7: enables, IBA

GO term: Atg8 activating enzyme activity
Catalysis of the activation of the small ubiquitin-related modifier APG8, through the formation of an ATP-dependent high-energy thiolester bond.
Identifier: GO:0019779
Synonyms: APG7
Parent terms: is a ubiquitin-like modifier activating enzyme activity
